Set: EGF Ca bd 2
Species: Homo sapiens
Database: Enrichr library Pfam InterPro Domains
Set type: genes whose proteins contain a domain or belong to a family
Resource: ftp://ftp.ebi.ac.uk/pub/databases/interpro/

Genes (68):
ADGRE1, ADGRE2, ADGRE3, ADGRE5, BMP1, C1R, CCBE1, CD248, CD93, COMP, CRELD1, CRELD2, CRTAC1, CUBN, EFEMP1, EGF, EGFL6, EGFL7, EGFL8, FAT4, FBLN1, FBLN5, FBLN7, FBN1, FBN2,
FBN3, GAS6, HEG1, HMCN1, IPR013091, JAG2, LDLR, LRP1, LRP1B, LRP2, LRP8, LTBP1, LTBP2, LTBP3, LTBP4, MEGF8, NELL1, NELL2, NID1, NID2, NOTCH1, NOTCH2, NOTCH2NLA, NOTCH3, NOTCH4,
NPNT, PROS1, SCUBE1, SCUBE2, SCUBE3, SUSD1, SVEP1, THBD, THBS2, THBS3, THBS4, TLL1, TLL2, TPO, UMOD, UMODL1, VLDLR, VWCE
